trichorhinophalangeal syndrome type III
Rattus norvegicus, Rat Genome Database disease ontology annotations

A syndrome that is characterized by sparse hair, beaked nose, long upper lip, and severe metacarpophalangeal shortening and has material basis in heterozygous mutation in the TRPS1 gene on chromosome 8q23.

Identifier: DOID:0080376
Synonyms: Sugio-Kajii syndrome; trichorhinophalangeal syndrome type 3; TRPS3
Parent terms: is a autosomal dominant disease; is a hair disease; is a Congenital Foot Deformities; is a Facies; is a Congenital Hand Deformities; is a Trichorhinophalangeal Syndrome
Evidence codes: ISO sequence orthology

Genes annotated directly (1):
- Trps1 (transcriptional repressor GATA binding 1): ISO from CTD; ISO from OMIM; ISO from ClinVar PMID:11112658
